# CALU3 LUNG

Organism: Homo sapiens
Source: Enrichr library Cancer Cell Line Encyclopedia
Set type: genes highly expressed in a cancer cell line relative to other lines
Resource: https://portals.broadinstitute.org/ccle/home

Genes (99):
- ACACA (acetyl-CoA carboxylase alpha)
- ACE2 (angiotensin converting enzyme 2)
- ADAM28 (ADAM metallopeptidase domain 28)
- ALDH1A2 (aldehyde dehydrogenase 1 family member A2)
- AQP5 (aquaporin 5)
- ARL14 (ARF like GTPase 14)
- B3GALT5 (beta-1,3-galactosyltransferase 5)
- BAAT (bile acid-CoA:amino acid N-acyltransferase)
- CACNG6 (calcium voltage-gated channel auxiliary subunit gamma 6)
- CASC3 (CASC3 exon junction complex subunit)
- CCDC198 (coiled-coil domain containing 198)
- CDC6 (cell division cycle 6)
- CFB (complement factor B)
- CFTR (CF transmembrane conductance regulator)
- CHST4 (carbohydrate sulfotransferase 4)
- CHST9 (carbohydrate sulfotransferase 9)
- CLDN23 (claudin 23)
- CLRN1-AS1 (CLRN1 antisense RNA 1)
- CLTRN (collectrin, amino acid transport regulator)
- CPNE4 (copine 4)
- CSN3 (casein kappa)
- CTSE (cathepsin E)
- CWC25 (CWC25 spliceosome associated protein)
- CXCL3 (C-X-C motif chemokine ligand 3)
- CXCL5 (C-X-C motif chemokine ligand 5)
- CXCL6 (C-X-C motif chemokine ligand 6)
- CYP24A1 (cytochrome P450 family 24 subfamily A member 1)
- CYP2C18 (cytochrome P450 family 2 subfamily C member 18)
- DDX52 (DExD-box helicase 52)
- DIRC1 (disrupted in renal carcinoma 1)
- ERBB2 (erb-b2 receptor tyrosine kinase 2)
- FAM149A (family with sequence similarity 149 member A)
- FDCSP (follicular dendritic cell secreted protein)
- GABRP (gamma-aminobutyric acid type A receptor subunit pi)
- GAL3ST2 (galactose-3-O-sulfotransferase 2)
- GGNBP2 (gametogenetin binding protein 2)
- GRB7 (growth factor receptor bound protein 7)
- GRIN2A (glutamate ionotropic receptor NMDA type subunit 2A)
- GRM5 (glutamate metabotropic receptor 5)
- GSDMB (gasdermin B)
- HDAC9 (histone deacetylase 9)
- HMGCR (3-hydroxy-3-methylglutaryl-CoA reductase)
- HNF1B (HNF1 homeobox B)
- KRT23 (keratin 23)
- KRTAP1-1 (keratin associated protein 1-1)
- LCA5 (lebercilin LCA5)
- LGALS4 (galectin 4)
- LINC00326 (long independently transcribed non-coding RNA 326)
- LINC03040 (long independently transcribed non-coding RNA 3040)
- LOC100131347
- LOC148696 (uncharacterized LOC148696)
- LOC283392
- MAK16 (MAK16 homolog)
- MAOB (monoamine oxidase B)
- MED1 (mediator complex subunit 1)
- MED24 (mediator complex subunit 24)
- MIEN1 (migration and invasion enhancer 1)
- MOGAT1 (monoacylglycerol O-acyltransferase 1)
- MRPL45 (mitochondrial ribosomal protein L45)
- MSL1 (MSL complex subunit 1)
- MUC5AC (mucin 5AC, oligomeric mucus/gel-forming)
- NMUR2 (neuromedin U receptor 2)
- NPC1L1 (NPC1 like intracellular cholesterol transporter 1)
- NRG3 (neuregulin 3)
- ODAM (odontogenic, ameloblast associated)
- OLFM4 (olfactomedin 4)
- ONECUT2 (one cut homeobox 2)
- ORMDL3 (ORMDL sphingolipid biosynthesis regulator 3)
- PCDHAC2 (protocadherin alpha subfamily C, 2)
- PGAP3 (post-GPI attachment to proteins phospholipase 3)
- PIGR (polymeric immunoglobulin receptor)
- PIK3C2G (phosphatidylinositol-4-phosphate 3-kinase catalytic subunit type 2 gamma)
- PKHD1 (PKHD1 ciliary IPT domain containing fibrocystin/polyductin)
- PLSCR2 (phospholipid scramblase 2)
- POU5F1P4 (POU class 5 homeobox 1 pseudogene 4)
- PSMD3 (proteasome 26S subunit, non-ATPase 3)
- PTPRB (protein tyrosine phosphatase receptor type B)
- RARA (retinoic acid receptor alpha)
- RARRES1 (retinoic acid receptor responder 1)
- RERGL (RERG like)
- SERPINA3 (serpin family A member 3)
- SERPINA4 (serpin family A member 4)
- SFTA2 (surfactant associated 2)
- SLC19A3 (solute carrier family 19 member 3)
- SLC6A14 (solute carrier family 6 member 14)
- SMARCE1 (SWI/SNF related BAF chromatin remodeling complex subunit E1)
- SPOCK2 (SPARC (osteonectin), cwcv and kazal like domains proteoglycan 2)
- STARD3 (StAR related lipid transfer domain containing 3)
- TAAR3P (trace amine associated receptor 3, pseudogene)
- TCN1 (transcobalamin 1)
- THRA (thyroid hormone receptor alpha)
- TINAG (tubulointerstitial nephritis antigen)
- TM4SF4 (transmembrane 4 L six family member 4)
- TMEM213 (transmembrane protein 213)
- TNFRSF11A (TNF receptor superfamily member 11a)
- TRIM31 (tripartite motif containing 31)
- VNN1 (vanin 1)
- VPS41 (VPS41 subunit of HOPS complex)
- WIPF2 (WAS/WASL interacting protein family member 2)
